# PMC10755915__F6

Organism: Homo sapiens
Source: Harmonizome dataset PFOCR Pathway Figure Associations 2024
Set type: pathway
Association: protein-pathway associations extracted from figures in published literature
Measurement: association by literature curation

Soluble CD83 modulates human-monocyte-derived macrophages toward alternative phenotype, function, and metabolism (Pathway Figure Optical Character Recognition, )

Genes (10):
- ABCA1 (ATP binding cassette subfamily A member 1)
- CD163 (CD163 molecule)
- CD36 (CD36 molecule (CD36 blood group))
- CYP27A1 (cytochrome P450 family 27 subfamily A member 1)
- KLF4 (KLF transcription factor 4)
- MSR1 (macrophage scavenger receptor 1)
- MT1G (metallothionein 1G)
- MT1H (metallothionein 1H)
- ORM1 (orosomucoid 1)
- PPARG (peroxisome proliferator activated receptor gamma)

Study: PMC10755915
Link: https://pfocr.wikipathways.org/figures/PMC10755915__F6.html
